# regulation of axon diameter

Organism: Mus musculus
Source: Gene Ontology annotations
Aspect: biological process
Evidence codes: IDA direct assay; IGI genetic interaction; IMP mutant phenotype; ISO sequence orthology

Any process that modulates the rate, direction or extent of axon growth such that the correct diameter is attained and maintained.

Genes annotated directly (7):
- Nefm (neurofilament, medium polypeptide): acts upstream of or within, IMP PMID:10461886; IMP PMID:9566972
- Kel (Kell metallo-endopeptidase): acts upstream of or within, IGI with Xk (occurs in sciatic nerve) PMID:24405768
- Cntn2 (contactin 2): acts upstream of or within, IMP PMID:18650339
- Nefl (neurofilament, light polypeptide): acts upstream of or within, IMP PMID:11343650; IMP PMID:9398473
- Gla (galactosidase, alpha): involved in, ISO
- Xk (X-linked Kx blood group antigen, Kell and VPS13A binding protein): acts upstream of or within, IGI with Kel (occurs in sciatic nerve) PMID:24405768
- Wnt7a (WNT family member 7A): acts upstream of or within, IDA PMID:9405095

Identifier: GO:0031133
Parent terms: is a regulation of cell projection size; is a regulation of axonogenesis
